hereditary arterial and articular multiple calcification syndrome
Mus musculus, Alliance of Genome Resources disease annotations

A syndrome characterized by adult onset of calcification of arteries in the lower extremities and of the hand and foot capsule joints that has material basis in homozygous or compound heterozygous mutation in the NT5E gene on chromosome 6q14.3.

Identifier: DOID:0111582
Synonyms: ACDC; arterial calcification and distal joint calcification; arterial calcification due to CD73 deficiency; arterial calcification due to deficiency of CD73; calcification of joints and arteries; CALJA
Parent terms: is a autosomal recessive disease; is a vascular disease; is a calcinosis; is a syndrome; is a arthropathy
Evidence codes: IEA electronic annotation

Associated genes (11):
- Ager (advanced glycosylation end product-specific receptor): marker via orthology, IEA based on Ager (Rno)
- Agt (angiotensinogen): implicated via orthology, IEA based on Agt (Rno)
- Atp5f1d (ATP synthase F1 subunit delta): marker via orthology, IEA based on Atp5f1d (Rno)
- Gsn (gelsolin): marker via orthology, IEA based on GSN (Hsa)
- Nt5e (5' nucleotidase, ecto): implicated via orthology, IEA based on NT5E (Hsa)
- Phactr1 (phosphatase and actin regulator 1): implicated via orthology, IEA based on PHACTR1 (Hsa)
- Runx2 (runt related transcription factor 2): marker via orthology, IEA based on Runx2 (Rno)
- Sod1 (superoxide dismutase 1, soluble): marker via orthology, IEA based on Sod1 (Rno)
- Sod2 (superoxide dismutase 2, mitochondrial): marker via orthology, IEA based on Sod2 (Rno)
- Tnfrsf11b (tumor necrosis factor receptor superfamily, member 11b (osteoprotegerin)): marker via orthology, IEA based on TNFRSF11B (Hsa)
- Vkorc1 (vitamin K epoxide reductase complex, subunit 1): implicated via orthology, IEA based on Vkorc1 (Rno)
